Relations of Homo sapiens NAA50 in MSigDB transcription factor motif sets, through Pathway Commons

NAA50 has its expression controlled by ARNT; E4F1; ELK1; ESR1; ESRRA; GABPA; GABPB2; HNF4A; HSF1; HSF2; JUN; MAX; MEF2A; MIF; MYC; NF1; PAX4; REPIN1; RORA; SREBF1.